Organism: Mus musculus
Source: MSigDB 2026.2.Mm, GO biological process

Members (49):
- Ctps2 (cytidine 5'-triphosphate synthase 2)
- Entpd4 (ectonucleoside triphosphate diphosphohydrolase 4)
- Dck (deoxycytidine kinase)
- Nme3 (NME/NM23 nucleoside diphosphate kinase 3)
- Nme2 (NME/NM23 nucleoside diphosphate kinase 2)
- Ak9 (adenylate kinase 9)
- Entpd5 (ectonucleoside triphosphate diphosphohydrolase 5)
- Ctps1 (cytidine 5'-triphosphate synthase 1)
- Ak3 (adenylate kinase 3)
- Cdadc1 (cytidine and dCMP deaminase domain containing 1)
- Entpd6 (ectonucleoside triphosphate diphosphohydrolase 6)
- Cmpk2 (cytidine/uridine monophosphate kinase 2)
- Dhodh (dihydroorotate dehydrogenase)
- Nme1 (NME/NM23 nucleoside diphosphate kinase 1)
- Dtymk (deoxythymidylate kinase)
- Rrm2 (ribonucleotide reductase M2)
- Dpys (dihydropyrimidinase)
- Dpyd (dihydropyrimidine dehydrogenase)
- Tbpl1 (TATA box binding protein-like 1)
- Dctd (dCMP deaminase)
- Tyms (thymidylate synthase)
- Tk1 (thymidine kinase 1)
- Entpd7 (ectonucleoside triphosphate diphosphohydrolase 7)
- Uckl1 (uridine-cytidine kinase 1-like 1)
- Nme5 (NME/NM23 family member 5)
- Uck2 (uridine-cytidine kinase 2)
- Slc4a7 (solute carrier family 4, sodium bicarbonate cotransporter, member 7)
- Upp2 (uridine phosphorylase 2)
- Nt5c3 (5'-nucleotidase, cytosolic III)
- Nt5c (5',3'-nucleotidase, cytosolic)
- Dctpp1 (dCTP pyrophosphatase 1)
- Upp1 (uridine phosphorylase 1)
- Dut (deoxyuridine triphosphatase)
- Uprt (uracil phosphoribosyltransferase)
- Nme4 (NME/NM23 nucleoside diphosphate kinase 4)
- Upb1 (ureidopropionase, beta)
- Rrm1 (ribonucleotide reductase M1)
- Shmt1 (serine hydroxymethyltransferase 1 (soluble))
- Cda (cytidine deaminase)
- Nme7 (NME/NM23 family member 7)
- Nt5m (5',3'-nucleotidase, mitochondrial)
- Uck1 (uridine-cytidine kinase 1)
- Cmpk1 (cytidine/uridine monophosphate kinase 1)
- Nme9 (NME/NM23 family member 9)
- Tymp (thymidine phosphorylase)
- Umps (uridine monophosphate synthetase)
- Nme6 (NME/NM23 nucleoside diphosphate kinase 6)
- Enpp3 (ectonucleotide pyrophosphatase/phosphodiesterase 3)
- Cad (carbamoyl-phosphate synthetase 2, aspartate transcarbamylase, and dihydroorotase)

Gene set: GOBP_PYRIMIDINE_NUCLEOTIDE_METABOLIC_PROCESS
pyrimidine nucleotide metabolic process
Exact source: GO:0006220
